# inner dynein arm

Organism: Bos taurus
Source: Gene Ontology annotations
Aspect: cellular component
Evidence codes: IBA biological aspect of ancestor; IEA electronic annotation

Inner arm structure present on the outer doublet microtubules of ciliary and flagellar axonemes. The structure of inner dynein arms is complex and may vary within the axoneme. Inner dynein arms are heteromeric, comprising 8 different heavy chains and various subunits. Inner and outer dynein arms have different functions in the generation of microtubule-based motility.

Genes annotated directly (4):
- DNAH2 (dynein axonemal heavy chain 2): part of, IEA
- DNAH3 (dynein axonemal heavy chain 3): part of, IBA
- DNAH7 (dynein axonemal heavy chain 7): part of, IBA; IEA
- DNAH1 (dynein axonemal heavy chain 1): part of, IEA

Identifier: GO:0036156
Synonyms: inner dynein arm complex
Parent terms: is a axonemal dynein complex
